Organism: Homo sapiens
Source: miEAA, miRTarBase mature

microRNAs (1):
- hsa-miR-26b-5p

microRNA set: USP20
